GO term: calcium ion transport from cytosol to endoplasmic reticulum
Species: Mus musculus
Database: Gene Ontology annotations
Description: The directed movement of calcium ion from cytosol to endoplasmic reticulum.
Identifier: GO:1903515
Parent terms: is a cytosol to endoplasmic reticulum transport; is a calcium ion transmembrane transport
Aspect: biological process
Evidence codes: IEA electronic annotation; ISO sequence orthology

Genes annotated directly (2):
- Atp2a2 (ATPase, Ca++ transporting, cardiac muscle, slow twitch 2): involved in, IEA; ISO
- Atp2a3 (ATPase, Ca++ transporting, ubiquitous): involved in, IEA; ISO
